RNU5A-1 (Homo sapiens): relations recorded in curated interaction databases

RNU5A-1 interacts with C9orf78 (BioGRID) [PMID 35241646]; EFTUD2 (BioGRID) [PMID 25263594]; ILF3 (BioGRID) [PMID 22751105]; SND1 (BioGRID) [PMID 17632523]; TRIM25 (BioGRID) [PMID 29117863]; USB1 (BioGRID) [PMID 23022480]; ZMYND11 (BioGRID) [PMID 25263594].